Organism: Homo sapiens
Source: miEAA, GO Annotations indirect mature

microRNAs (123):
hsa-miR-103a-3p, hsa-miR-105-5p, hsa-miR-106a-3p, hsa-miR-106a-5p, hsa-miR-106b-3p, hsa-miR-106b-5p, hsa-miR-107, hsa-miR-10a-5p, hsa-miR-10b-5p, hsa-miR-1250-3p, hsa-miR-128-3p, hsa-miR-1287-5p, hsa-miR-130a-3p, hsa-miR-130a-5p, hsa-miR-130b-3p, hsa-miR-141-3p, hsa-miR-142-5p, hsa-miR-144-3p, hsa-miR-152-3p, hsa-miR-153-3p, hsa-miR-155-3p, hsa-miR-155-5p, hsa-miR-17-3p, hsa-miR-17-5p, hsa-miR-181a-5p,
hsa-miR-181b-5p, hsa-miR-181c-5p, hsa-miR-182-5p, hsa-miR-18a-5p, hsa-miR-190b-5p, hsa-miR-193a-3p, hsa-miR-193b-3p, hsa-miR-19a-3p, hsa-miR-19b-3p, hsa-miR-200a-3p, hsa-miR-200a-5p, hsa-miR-200c-3p, hsa-miR-200c-5p, hsa-miR-205-5p, hsa-miR-20a-3p, hsa-miR-20a-5p, hsa-miR-20b-5p, hsa-miR-21-3p, hsa-miR-21-5p, hsa-miR-214-3p, hsa-miR-216a-5p, hsa-miR-216b-3p, hsa-miR-217-5p, hsa-miR-22-3p, hsa-miR-221-3p,
hsa-miR-222-3p, hsa-miR-23a-3p, hsa-miR-23b-3p, hsa-miR-25-3p, hsa-miR-26a-1-3p, hsa-miR-26a-2-3p, hsa-miR-26a-5p, hsa-miR-26b-5p, hsa-miR-29a-3p, hsa-miR-29a-5p, hsa-miR-29b-3p, hsa-miR-29c-3p, hsa-miR-301a-3p, hsa-miR-301a-5p, hsa-miR-301b-3p, hsa-miR-302a-3p, hsa-miR-3144-3p, hsa-miR-32-5p, hsa-miR-3201, hsa-miR-320a-3p, hsa-miR-34a-3p, hsa-miR-3652, hsa-miR-3658, hsa-miR-3671, hsa-miR-370-5p,
hsa-miR-376a-5p, hsa-miR-377-3p, hsa-miR-382-5p, hsa-miR-425-5p, hsa-miR-4272, hsa-miR-429, hsa-miR-4328, hsa-miR-4430, hsa-miR-4505, hsa-miR-4653-3p, hsa-miR-4791, hsa-miR-486-5p, hsa-miR-492, hsa-miR-494-3p, hsa-miR-494-5p, hsa-miR-518c-3p, hsa-miR-519a-3p, hsa-miR-519c-3p, hsa-miR-519d-3p, hsa-miR-520d-5p, hsa-miR-524-5p, hsa-miR-543, hsa-miR-548ac, hsa-miR-548as-3p, hsa-miR-548av-3p,
hsa-miR-548bb-3p, hsa-miR-548d-3p, hsa-miR-548h-3p, hsa-miR-548z, hsa-miR-5787, hsa-miR-603, hsa-miR-607, hsa-miR-6074, hsa-miR-638, hsa-miR-6512-5p, hsa-miR-652-5p, hsa-miR-6826-5p, hsa-miR-6842-3p, hsa-miR-718, hsa-miR-744-3p, hsa-miR-7853-5p, hsa-miR-7856-5p, hsa-miR-8485, hsa-miR-889-5p, hsa-miR-92a-1-5p, hsa-miR-92a-3p, hsa-miR-92b-3p, hsa-miR-93-5p

microRNA set: regulation of cellular component size (GO:0032535)
